SCF-dependent proteasomal ubiquitin-dependent protein catabolic process
Drosophila melanogaster, Gene Ontology annotations

The chemical reactions and pathways resulting in the breakdown of a protein or peptide by hydrolysis of its peptide bonds, initiated by the covalent attachment of ubiquitin, with ubiquitin-protein ligation catalyzed by an SCF (Skp1/Cul1/F-box protein) complex, and mediated by the proteasome.

Identifier: GO:0031146
Synonyms: SCF-dependent proteasomal ubiquitin-dependent protein breakdown; SCF-dependent proteasomal ubiquitin-dependent protein catabolism; SCF-dependent proteasomal ubiquitin-dependent protein degradation
Parent terms: is a proteasome-mediated ubiquitin-dependent protein catabolic process
Aspect: biological process
Evidence codes: IBA biological aspect of ancestor; IDA direct assay; IGI genetic interaction; IMP mutant phenotype; IPI physical interaction; ISM sequence model; ISS sequence or structural similarity; NAS non-traceable author statement

Genes annotated directly (8):
- ago (archipelago): involved in, ISS
- Cul1 (Cullin 1): involved in, NAS PMID:11500045; IBA
- fsd (fates-shifted): involved in, IDA PMID:21170036; ISM
- mi (minus): involved in, IMP PMID:19723762
- Roc1a (Regulator of cullins 1a): involved in, NAS PMID:11500045
- RYBP (Ring and YY1 Binding Protein): involved in, IGI with Cul1 PMID:23979704; IGI with SkpA PMID:23979704; IGI with slmb PMID:23979704; IPI with Cul1 PMID:23979704; 1 more
- SkpA (SKP1-related A): involved in, NAS PMID:11500045; IDA PMID:21170036; IBA
- slmb (supernumerary limbs): involved in, NAS PMID:11500045; IMP (has input kibra; part of negative regulation of hippo signaling) PMID:33555257; IBA; ISM

Genes annotated directly: involved in, ISM (28):
CG13766, CG14937, jet, CG12520, pall, CG11044, CG31633, CG11658, Fbw5, ntc, dmpd, CG7707, Fbxo42, Fsn, Rca1, bard, CG4911, CG9316, FBXO11, CG5003, FipoQ, Kdm2, morgue, CG2247, CG34025,
CG30466, CG32221, CG13085

Genes annotated directly: involved in, IBA; ISM (12):
- Fbl6 (F-box and leucine-rich repeat protein 6)
- CG7148 (uncharacterized protein)
- CG8272 (uncharacterized protein)
- CG9003 (uncharacterized protein)
- CG32085 (uncharacterized protein)
- CG12402 (uncharacterized protein)
- Fbxl4 (F box and leucine-rich-repeat gene 4)
- Fbxl7 (F-box and leucine-rich repeat protein 7)
- CG13088 (uncharacterized protein)
- CG5961 (uncharacterized protein)
- Skp2 (S-phase kinase-associated protein 2)
- Ppa (Partner of paired)

Genes annotated directly: involved in, IBA (15):
CG33969, CG14891, SkpB, Cul6, CG14316, Cul2, SkpC, CG15800, CG4661, Cul5, SkpD, CG43089, SkpE, CG15412, SkpF

Complexes and other annotated entities (1):
- SCF-SLMB E3 ubiquitin ligase complex: involved in, NAS PMID:11500045
